# Tissue expression cluster 6: Testis - Spermatogenesis

Organism: Homo sapiens
Source: Human Protein Atlas

Genes (155):
AC008162.2, ACTL8, ADAM21, AKAP3, AKAP4, AKNAD1, ALLC, ATXN3L, BOD1L2, C10orf120, C16orf78, C1orf185, C1orf94, C5orf47, C9orf43, CABS1, CABYR, CALR3, CAPZA3, CBLL2, CCDC126, CCDC179, CCDC42, CCDC54, CCIN,
CDY1B, CHCT1, COX7B2, CT47C1, CT83, CXorf51A, CXorf66, CYLC1, CYLC2, DCAF4L1, DYDC1, EFCAB9, EXD1, FAM186B, FAM24A, FAM47B, FAM47C, FBXO39, FBXO43, FKBP6, FMR1NB, FSCB, GAGE12E, GK3, GOT1L1,
GTSF1, H2BC1, HDGFL1, HEATR9, HSFX4, IGBP1C, IZUMO3, KIF2B, KLHL10, KRABD1, LINC02203, LITAFD, LRRC72, LYLDT1, LYPD4, MAEL, MAGEA1, MAGEA2, MAGEA3, MAGEA6, MAGEA9B, MAGEB6, MAGEC1, MAGEC2, MEIOB,
MS4A13, MS4A5, NACA2, NSUN4, NT5C1B, NT5C1B-RDH14, ODF4, OR10J1, OR7E24, OR8B2, PAGE1, PAGE2, PAGE5, PDCL2, PDHA2, PHF7, POTEB2, POTEC, PPP1R2B, PPP3R2, PRPS1L1, PRSS37, PRSS54, PTTG1IP2, RBMXL2,
REC114, RIMBP3, RNF133, RNF148, RNF17, RPL10L, SAXO1, SHCBP1L, SIGLECL1, SLC25A2, SMIM21, SOX30, SPANXN2, SPATA31E1, SPATA31F1, SPATA31F3, SPATA9, SPMIP10, SPMIP3, SPMIP7, SPZ1, SSU72L6, SSX2, SSX3, TCP10L,
TCP11, TEKT5, TEX101, TEX13C, TEX13D, TEX35, TEX36, TEX55, TFDP3, TGIF2LX, TGIF2LY, TMCO2, TMCO5A, TMEM202, TRIM42, TSACC, TSGA13, TSPY2, TSPY4, TTLL2, TXNDC2, TXNDC8, UBQLN3, VCX3B, XAGE1A,
XAGE1B, ZC2HC1B, ZC3H11D, ZNF679, ZPBP2
